Organism: Homo sapiens
Source: KEA3, STRING.bind library
Content: physical partners from STRING

Interacting proteins (23):
- AKT3 (AKT serine/threonine kinase 3)
- AKT1 (AKT serine/threonine kinase 1)
- PRKAG1 (protein kinase AMP-activated non-catalytic subunit gamma 1)
- STRADA (STE20 related adaptor alpha)
- CAMKK1 (calcium/calmodulin dependent protein kinase kinase 1)
- STK39 (serine/threonine kinase 39)
- OXSR1 (oxidative stress responsive kinase 1)
- PRKAB2 (protein kinase AMP-activated non-catalytic subunit beta 2)
- SLC2A8 (solute carrier family 2 member 8)
- STRADB (STE20 related adaptor beta)
- PRKAG3 (protein kinase AMP-activated non-catalytic subunit gamma 3)
- SLC2A13 (solute carrier family 2 member 13)
- SLC2A10 (solute carrier family 2 member 10)
- SLC2A6 (solute carrier family 2 member 6)
- PRKAG2 (protein kinase AMP-activated non-catalytic subunit gamma 2)
- SLC2A12 (solute carrier family 2 member 12)
- CAB39 (calcium binding protein 39)
- AKT2 (AKT serine/threonine kinase 2)
- CAMKK2 (calcium/calmodulin dependent protein kinase kinase 2)
- CAB39L (calcium binding protein 39 like)
- POU5F1 (POU class 5 homeobox 1)
- CDC25B (cell division cycle 25B)
- PRKAB1 (protein kinase AMP-activated non-catalytic subunit beta 1)

Kinase: TRIB2 (tribbles pseudokinase 2)
